CPSF3 (cleavage and polyadenylation specific factor 3) (part 1 of 2)
Homo sapiens, GTRD 20.06

Method: at least one ChIP-seq meta-cluster of the factor in the promoter, -1000 to +100 bp from the transcription start site

Bound genes (4544):
AAAS, AAR2, ABCA15P, ABCA17P, ABCA3, ABCA7, ABCB10, ABCB6, ABCB9, ABCC3, ABCD4, ABCF1, ABCF3, ABHD10, ABHD11, ABHD13, ABHD17B, ABHD8, ABL1, ABRAXAS2, ABTB1, AC002128.1, AC002310.2, AC004241.4, AC004771.3,
AC004771.4, AC004803.1, AC004839.2, AC005229.4, AC005324.5, AC005332.4, AC005486.1, AC005786.2, AC005920.1, AC005944.1, AC006441.3, AC006449.6, AC006483.2, AC006547.2, AC007029.1, AC007292.3, AC008115.1, AC008494.3, AC008686.1, AC008735.2, AC008736.2, AC008763.1, AC008957.3, AC009034.1, AC009065.1,
AC009126.1, AC009133.4, AC009812.1, AC009961.1, AC010319.3, AC010319.5, AC010325.2, AC010336.1, AC010504.1, AC010654.1, AC010735.2, AC010761.2, AC010907.2, AC010973.2, AC010980.1, AC012313.7, AC012615.1, AC013394.1, AC015795.1, AC015802.4, AC015912.3, AC015936.2, AC016257.1, AC016700.3, AC017104.3,
AC018553.2, AC018761.2, AC018766.1, AC020659.2, AC020978.4, AC022007.1, AC022613.2, AC023137.1, AC023509.3, AC024267.6, AC024884.2, AC026202.2, AC026740.1, AC026803.2, AC027045.2, AC027307.1, AC027373.1, AC034102.3, AC034198.2, AC048341.2, AC051649.1, AC053503.5, AC067750.1, AC068724.1, AC073127.1,
AC073314.1, AC073842.1, AC073896.5, AC079447.1, AC083843.2, AC083880.1, AC084018.1, AC084018.2, AC084125.1, AC084398.2, AC087239.1, AC087289.2, AC087289.5, AC087393.2, AC090844.2, AC091271.1, AC092143.2, AC092171.4, AC092720.1, AC092807.3, AC092944.1, AC093152.1, AC093503.1, AC093503.2, AC093620.1,
AC093677.2, AC098934.4, AC099508.1, AC100778.3, AC100835.1, AC103724.3, AC103952.1, AC104532.2, AC104564.2, AC104794.5, AC108142.1, AC110285.6, AC114956.3, AC118553.1, AC120024.1, AC120498.9, AC124276.1, AC125611.3, AC126696.1, AC127002.2, AC128687.2, AC132872.3, AC133550.2, AC134349.1, AC134772.1,
AC135048.3, AC135050.5, AC135178.4, AC137590.2, AC137630.3, AC142472.1, AC145207.2, AC145285.3, AC211476.2, AC242426.2, AC242426.3, AC243585.2, ACACA, ACAD9, ACADVL, ACAP1, ACAP3, ACBD4, ACD, ACOT13, ACOX3, ACP2, ACSF3, ACTG1, ACTN4,
ACTR10, ACTR6, ACTR8, ACVR1, ACVR1B, ACVR2B, ACYP2, ADAMTS10, ADAMTS6, ADAMTSL4, ADAMTSL5, ADAP2, ADAR, ADAT1, ADAT2, ADCY6-DT, ADCY7, ADD1, ADGRA2, ADGRA3, ADGRL1, ADHFE1, ADIPOR2, ADK, ADM,
ADNP, ADPRHL1, ADRM1, ADSL, ADSS1, AEBP2, AF129408.1, AFF1, AFG3L1P, AGA, AGBL2, AGBL5, AGER, AGGF1, AGL, AGO1, AGO2, AGO3, AHCTF1, AHCY, AHCYL1, AHNAK, AHNAK2, AHRR, AHSA2P,
AIG1, AIMP1, AIRIM, AJUBA, AK5, AK6, AKAP1, AKAP1-DT, AKAP10, AKAP11, AKAP3, AKAP8, AKAP8L, AKT2, AL008635.1, AL020996.1, AL021878.2, AL031432.3, AL031600.3, AL031665.2, AL049780.2, AL109614.1, AL118558.3, AL121906.1, AL133551.1,
AL135905.1, AL136982.7, AL137060.3, AL138831.2, AL139099.4, AL139286.2, AL139384.2, AL139412.1, AL158151.3, AL158152.2, AL161772.1, AL161937.1, AL162311.3, AL353708.3, AL353771.1, AL353803.5, AL356488.2, AL357033.3, AL358933.1, AL359711.2, AL391069.3, AL391834.1, AL391834.2, AL392046.1, AL392172.1,
AL449423.1, AL583722.2, AL590714.1, AL596094.1, AL604028.1, AL627171.1, AL645608.1, AL731577.2, AL732292.2, AL732314.6, ALAD, ALDH1A3, ALDH1A3-AS1, ALDH3B1, ALDH6A1, ALDH7A1, ALDOA, ALDOC, ALG1, ALG10, ALG10B, ALG2, ALKBH2, ALKBH4, ALKBH5,
ALKBH7, AMACR, AMDHD2, AMH, AMIGO1, AMOTL1, AMPD3, ANAPC4, ANAPC5, ANAPC7, ANGEL1, ANKEF1, ANKFY1, ANKH, ANKLE2, ANKRD11, ANKRD12, ANKRD13B, ANKRD13C, ANKRD13C-DT, ANKRD13D, ANKRD18B, ANKRD36B, ANKRD37, ANKRD40,
ANKRD46, ANKRD50, ANKRD52, ANKRD9, ANKS3, ANP32E, ANTKMT, ANXA7, AP000769.2, AP000781.1, AP001062.2, AP001160.3, AP001267.1, AP001432.1, AP002807.1, AP003096.1, AP003119.3, AP004609.1, AP004609.3, AP005432.2, AP006287.2, AP006623.1, AP2A2, AP2M1, AP3M1,
AP3M2, AP3S2, AP4E1, AP4M1, AP4S1, APC2, APEX1, API5, APIP, APOE, APRT, APTX, ARF3, ARFGAP2, ARFGEF2, ARFGEF3, ARHGAP11A, ARHGAP11B-DT, ARHGAP12, ARHGAP21, ARHGAP29, ARHGAP4, ARHGAP45, ARHGDIA, ARHGEF1,
ARHGEF11, ARHGEF12, ARHGEF16, ARHGEF17, ARHGEF2, ARHGEF2-AS2, ARHGEF3, ARID1B, ARID2, ARIH2, ARL6IP1, ARL6IP4, ARL8B, ARLNC1, ARMC3, ARMC6, ARMC7, ARMH3, ARPC3, ARPC4, ARPC4-TTLL3, ARPC5, ARRB1, ARRB2, ARRDC1,
ARRDC1-AS1, ARSG, ASAP1, ASB6, ASH1L, ASH2L, ASPHD1, ASXL1, ATAD2, ATAD2B, ATAD3A, ATAT1, ATE1, ATF1, ATF2, ATF4, ATF6, ATF6-DT, ATF6B, ATF7, ATF7-NPFF, ATG101, ATG16L2, ATIC, ATMIN,
ATN1, ATOX1, ATP13A1, ATP1B3, ATP2A2, ATP2C1, ATP5F1E, ATP5MG, ATP6V0B, ATP6V0C, ATP6V0D1, ATP6V0D1-DT, ATP6V1E1, ATP6V1H, ATP7A, ATP8B1-AS1, ATP8B3, ATPAF1, ATR, ATXN10, ATXN1L, ATXN2, ATXN2-AS, ATXN2L, ATXN7L1,
ATXN7L3, AURKA, AURKAIP1, AUTS2, AXDND1, AXL, AZI2, AZU1, B3GALNT2, B3GALT4, B3GALT9, B3GAT3, B4GALT2, B4GALT7, B4GAT1, B4GAT1-DT, BABAM2, BACC1, BAG5, BAG6, BAHCC1, BAIAP2, BAIAP3, BANP, BASP1,
BASP1-AS1, BATF3, BAX, BAZ2A, BBC3, BBLN, BCAP29, BCKDHA, BCKDK, BCL2L12, BCL2L13, BCL3, BCL7C, BCL9, BCORL1, BECN1, BEGAIN, BEND6, BHLHE40, BHLHE41, BICD1, BICRA, BICRA-AS2, BIN1, BIRC3,
BIRC6, BKGD, BLCAP, BLTP2, BLTP3B-DT, BMAL1, BMI1, BMPR1A, BMS1, BMS1P4, BMS1P4-AGAP5, BNC2, BNIP1, BNIP3, BOLA1, BOLA3, BOLA3-DT, BORCS8, BPHL, BPTF, BRAF, BRD10, BRD2, BRD7, BRD9,
BRF1, BRF2, BRI3, BRIX1, BRMS1, BRPF1, BRPF3, BRWD1, BSCL2, BTAF1, BTBD10, BTBD19, BTBD2, BTNL12P, BUD13, BUD13-DT, BUD31, BX284668.6, BX539320.1, C10orf88, C10orf90, C10orf95-AS1, C11orf24, C11orf68, C11orf91,
C11orf98, C12orf57, C14orf93, C16orf46, C16orf95, C16orf95-DT, C17orf58, C17orf75, C18orf32, C19orf38, C19orf48P, C19orf53, C1orf216, C1orf220, C1orf35, C1orf56, C1orf74, C1QL1, C1QL4, C1QTNF1, C1QTNF1-AS1, C1QTNF6, C1RL, C1RL-AS1, C20orf204,
C2CD2, C2CD5, C2orf15, C2orf68, C3, C3orf52, C4orf36, C4orf46, C5orf15, C5orf24, C6orf136, C6orf47, C6orf52, C7orf25, C8G, C8orf76, C8orf82, C9orf163, C9orf43, C9orf78, C9orf85, CA11, CA9, CABIN1, CABYR,
CACFD1, CACNA2D4, CACNB2, CACNB3, CACTIN, CACTIN-AS1, CACUL1, CACYBP, CALD1, CALM1, CALM2, CALM3, CALR, CAMK2G, CAMKMT, CAMP, CAMSAP2, CAMSAP3, CAMTA2, CAND1, CANT1, CANX, CAP1P2, CAPG, CAPN15,
CAPNS1, CAPRIN1, CAPS, CAPZA1, CAPZA2, CARD10, CARD9, CARHSP1, CARHSP1-DT, CARMIL1, CARS2, CASC2, CASC3, CASD1, CASKIN2, CASP2, CASP6, CATSPERD, CATSPERG, CATSPERQ, CAVIN3, CBFA2T3, CBX2, CBX3, CBX3P2,
CBX8, CC2D2B, CCAR2, CCDC106, CCDC107, CCDC121, CCDC127, CCDC134, CCDC137, CCDC138, CCDC154, CCDC169, CCDC169-SOHLH2, CCDC181, CCDC24, CCDC28B, CCDC34, CCDC43, CCDC57, CCDC78, CCDC82, CCDC83, CCDC86, CCDC88A, CCDC9,
CCDC97, CCN1, CCNA2, CCNC, CCNDBP1, CCNG2, CCNJ, CCNL1, CCP110, CCPG1, CCSAP, CCT2, CCT4, CD101-AS1, CD151, CD164, CD22, CD2BP2, CD320, CD55, CD59, CD68, CD99P1, CDAN1, CDC14B,
CDC16, CDC20, CDC20-DT, CDC25B, CDC37, CDC40, CDC42, CDC42EP4, CDC42SE1, CDC45, CDC5L, CDC6, CDC73, CDCA2, CDCA3, CDCA4, CDCA7L, CDH13-AS2, CDH24, CDHR2, CDHR3, CDIP1, CDK10, CDK11A, CDK12,
CDK16, CDK17, CDK5R1, CDK5RAP1, CDK7, CDK9, CDKL3, CDKN2A, CDKN2C, CDV3, CDYL2, CEACAM16, CEBPZOS, CELF1, CELF5, CELF6, CELSR1, CEMIP2, CEMP1, CENATAC, CENPA, CENPB, CENPBD1P, CENPC, CENPT,
CENPU, CEP120, CEP192, CEP295, CEP72, CEP76, CEP95, CES2, CFAP119, CFAP20, CFAP206, CFAP410, CFAP418, CFAP96, CFAP97, CFB, CFD, CFL2, CHAC1, CHAC2, CHAF1A, CHAF1B, CHAMP1, CHCHD4, CHCHD5,
CHD2, CHD8, CHEK1, CHILL1, CHKB, CHKB-DT, CHMP2A, CHMP4A, CHMP6, CHMP7, CHRAC1, CHRM1, CHRND, CHROMR, CHST14, CHUK, CIAO2B, CIAO3, CIAPIN1, CIC, CIP2A, CIPC, CIRBP, CISD3, CITED2,
CKLF, CKLF-CMTM1, CLASP1, CLCC1, CLCN7, CLDN23, CLDN5, CLDN7, CLHC1, CLINT1, CLIP2, CLK1, CLK2, CLK3, CLOCK, CLP1, CLPB, CLPTM1L, CLTC, CMC1, CMTR1, CMYA5, CNBD2, CNIH2, CNIH3,
CNNM4, CNOT12, CNOT8, CNP, CNPPD1, CNPY2, CNTD1, COA3, COA6, COA6-AS1, COA8, COG2, COG4, COG5, COG8, COL12A1, COL1A1, COL4A2, COL4A3, COL4A4, COL7A1, COLEC11, COMMD1, COMMD2, COMMD4,
COMMD5, COMMD6, COMT, COP1, COPA, COPB1, COPB2, COPB2-DT, COPE, COPRS, COPS3, COPS5, COPS7A, COPS7B, COQ10A, COQ3, COQ4, COQ5, COQ7, COQ7-DT, COQ9, CORO1A, CORO6, COX11, COX18,
COX19, COX20, COX4I1, COX5A, COX7A2, COX7A2L, COX7B, COX7C, COXFA4, CPEB2, CPEB2-DT, CPNE2, CPNE7, CPNE8, CPSF4, CPT1C, CRABP2, CRB1, CRBN, CREB1, CREB3L4, CREBBP, CRELD1, CRELD2, CREM,
CRIP2, CRK, CRKL, CRLF1, CRLF3, CROCCP2, CRTAP, CRTC2, CRTC3, CS, CSAD, CSK, CSKMT, CSNK1D, CSNK1G1, CSNK1G2, CSPG5, CSPP1, CSRNP2, CSTF1, CSTPP1, CT62, CT75, CTBP1-DT, CTDSP1,
CTNNA1, CTNNA1-AS1, CTNNAL1, CTNNB1, CTNS, CTSA, CTSB, CTSC, CTSK, CTU1, CTU2, CTXN1, CUL1, CUL2, CUL3, CUL5, CUL7, CUL9, CUX1, CWF19L1, CXorf38, CXXC1, CXXC5, CYB561, CYB561D1,
CYB561D2, CYB5D1, CYBA, CYBC1, CYC1, CYCS, CYP1A1, CYP1B1, CYP51A1, CYRIB, CYSRT1, CYTH1, DAG1, DAGLA, DALRD3, DAPK2, DAPK3, DARS1, DAZAP2, DBN1, DBNDD1, DBP, DCAF13, DCAF16, DCAF6,
DCAKD, DCBLD1, DCLRE1A, DCP1A, DCPH1, DCTD, DCTN1, DCXR, DCXR-DT, DDAH2, DDHD2, DDN, DDR1, DDX1, DDX19A, DDX19A-DT, DDX31, DDX39B, DDX39B-AS1, DDX41, DDX46, DDX49, DDX5, DDX51, DDX55,
DDX56, DDX59, DDX59-AS1, DDX6, DECR2, DEDD, DEGS1, DEK, DENND11, DENND1A, DENND2B, DENND4B, DENND5B, DENND5B-AS1, DENND6A, DENND6A-DT, DENR, DEPDC7, DERA, DESI1, DFFA, DGAT1, DGCR8, DGKH, DGKZ,
DGUOK, DHCR7, DHFR2, DHPS, DHRS11, DHRS12, DHRS13, DHRS3, DHX16, DHX29, DHX33, DHX40, DHX8, DIAPH1, DIDO1, DIP2B, DIPK1B, DISP2, DLG1, DLG1-AS1, DLX4, DMAP1, DMGDH, DMPK, DMTN,
DMWD, DNAAF10, DNAAF19, DNAAF3, DNAAF8, DNAI7, DNAJB1, DNAJB12, DNAJB14, DNAJB2, DNAJB4, DNAJC11, DNAJC13, DNAJC14, DNAJC19, DNAJC21, DNAJC25, DNAJC25-GNG10, DNAJC28, DNAJC4, DNAJC5, DNAJC6, DNAJC7, DNAJC9, DNAJC9-AS1,
DNASE1L2, DNASE2, DNLZ, DNM2, DNM3, DNTTIP2, DOHH, DOK1, DONSON, DOP1A, DOT1L, DPCD, DPH1, DPH2, DPH6, DPH6-DT, DPH7, DPM3, DPP3, DPP7, DPP9, DPY19L4, DPY30, DR1, DRAP1,
DRC4, DRC8, DRC9, DRG1, DRG2, DSP, DSP-AS1, DST, DSTNP3, DSTYK, DTD1, DTD2, DTWD1, DTWD2, DTX3, DUS1L, DUS4L, DUSP1, DUSP16, DUSP2, DUSP22, DUSP3, DUSP5, DUSP6, DUSP8,
DUT, DUT-AS1, DVL2, DXO, DYNC1H1, DYNC1LI2, DYNC1LI2-DT, DYNLL1, DYNLRB1, DYRK1B, DYRK2, DYRK3, DZANK1, DZIP3, E2F3, E4F1, EBP, ECD, ECH1, ECHS1, ECI1, ECI1-AS1, ECI2, ECI2-DT, EDC4,
EDEM1, EED, EEF1A1, EEF1A2, EEF1AKMT2, EEF1G, EEF2K, EEF2KMT, EEFSEC, EEIG2, EFCAB7, EFEMP2, EFHC1, EFHD1, EFHD2, EFNA1, EFNA2, EFNA3, EFNA4, EFNA4-EFNA3, EFNB1, EFNB2, EFTUD2, EGLN1, EGLN2,
EHBP1L1, EHD1, EHMT1, EID3, EIF2AK2, EIF2B1, EIF2B4, EIF2D, EIF2S3, EIF3A, EIF3B, EIF3F, EIF3G, EIF3J, EIF3J-DT, EIF4A1, EIF4A2, EIF4E2, EIF4EBP3, EIF4ENIF1, EIF4G1, EIF4G2, EIF4H, EIF5, EIF5A,
EIF5B, ELANE, ELFN2, ELK1, ELL3, ELMO2, ELMO3, ELMOD2, ELOVL6, ELP4, EMC1, EMC1-AS1, EMC2, EMC3, EMC6, EMC8, EMD, ENDOV, ENKUR, ENO3, ENOPH1, ENPP3, ENSG00000064489, ENSG00000100101, ENSG00000111671,
ENSG00000115239, ENSG00000124593, ENSG00000137843, ENSG00000141858, ENSG00000141979, ENSG00000144785, ENSG00000164053, ENSG00000166272, ENSG00000167774, ENSG00000167807, ENSG00000174840, ENSG00000176933, ENSG00000177822, ENSG00000178734, ENSG00000179342, ENSG00000180385, ENSG00000181135, ENSG00000181222, ENSG00000186301, ENSG00000186854, ENSG00000188002, ENSG00000188365, ENSG00000196295, ENSG00000197182, ENSG00000197536,
ENSG00000197912, ENSG00000198106, ENSG00000200084, ENSG00000203546, ENSG00000203706, ENSG00000203709, ENSG00000203761, ENSG00000203804, ENSG00000204055, ENSG00000204060, ENSG00000205464, ENSG00000205534, ENSG00000206828, ENSG00000212127, ENSG00000213888, ENSG00000215154, ENSG00000215158, ENSG00000217801, ENSG00000217862, ENSG00000221990, ENSG00000223473, ENSG00000223478, ENSG00000223745, ENSG00000223799, ENSG00000224032,
ENSG00000224157, ENSG00000224358, ENSG00000224361, ENSG00000224418, ENSG00000224579, ENSG00000224854, ENSG00000225138, ENSG00000225513, ENSG00000225808, ENSG00000225969, ENSG00000225981, ENSG00000226054, ENSG00000226314, ENSG00000226386, ENSG00000226419, ENSG00000226803, ENSG00000226864, ENSG00000227492, ENSG00000227775, ENSG00000228144, ENSG00000228175, ENSG00000228201, ENSG00000228274, ENSG00000228288, ENSG00000228323,
ENSG00000228801, ENSG00000228917, ENSG00000229388, ENSG00000229815, ENSG00000230185, ENSG00000230337, ENSG00000230555, ENSG00000230641, ENSG00000230955, ENSG00000231170, ENSG00000231655, ENSG00000231770, ENSG00000231840, ENSG00000231856, ENSG00000232022, ENSG00000233396, ENSG00000233483, ENSG00000234076, ENSG00000234476, ENSG00000234784, ENSG00000236021, ENSG00000236527, ENSG00000236677, ENSG00000237848, ENSG00000237854,
ENSG00000237980, ENSG00000238123, ENSG00000238279, ENSG00000239523, ENSG00000239911, ENSG00000240338, ENSG00000241990, ENSG00000242073, ENSG00000243479, ENSG00000244036, ENSG00000244513, ENSG00000244619, ENSG00000245059, ENSG00000245552, ENSG00000245694, ENSG00000245958, ENSG00000245970, ENSG00000246263, ENSG00000246560, ENSG00000247049, ENSG00000247872, ENSG00000248161, ENSG00000248275, ENSG00000248503, ENSG00000248925,
ENSG00000249332, ENSG00000249650, ENSG00000249673, ENSG00000249740, ENSG00000250222, ENSG00000250299, ENSG00000250600, ENSG00000250634, ENSG00000251003, ENSG00000251151, ENSG00000251298, ENSG00000251537, ENSG00000253395, ENSG00000253603, ENSG00000253669, ENSG00000253720, ENSG00000254333, ENSG00000254635, ENSG00000254678, ENSG00000254692, ENSG00000254732, ENSG00000254762, ENSG00000254799, ENSG00000254860, ENSG00000255073,
ENSG00000255182, ENSG00000255198, ENSG00000255292, ENSG00000255432, ENSG00000255508, ENSG00000255513, ENSG00000255517, ENSG00000255568, ENSG00000255663, ENSG00000255883, ENSG00000256028, ENSG00000256500, ENSG00000256861, ENSG00000257303, ENSG00000257327, ENSG00000257489, ENSG00000257545, ENSG00000257569, ENSG00000257800, ENSG00000257818, ENSG00000257839, ENSG00000258017, ENSG00000258101, ENSG00000258285, ENSG00000258457,
ENSG00000258465, ENSG00000258539, ENSG00000258633, ENSG00000258982, ENSG00000259066, ENSG00000259132, ENSG00000259164, ENSG00000259319, ENSG00000259522, ENSG00000259784, ENSG00000259863, ENSG00000260018, ENSG00000260213, ENSG00000260219, ENSG00000260274, ENSG00000260285, ENSG00000260342, ENSG00000260430, ENSG00000260443, ENSG00000260475, ENSG00000260498, ENSG00000260565, ENSG00000260657, ENSG00000260669, ENSG00000260729,
ENSG00000260735, ENSG00000260774, ENSG00000260778, ENSG00000260874, ENSG00000260927, ENSG00000261002, ENSG00000261067, ENSG00000261071, ENSG00000261202, ENSG00000261427, ENSG00000261553, ENSG00000261759, ENSG00000261884, ENSG00000261886, ENSG00000262001, ENSG00000262099, ENSG00000262633, ENSG00000262728, ENSG00000262831, ENSG00000262879, ENSG00000263017, ENSG00000263212, ENSG00000263585, ENSG00000264538, ENSG00000264772,
ENSG00000264920, ENSG00000265888, ENSG00000266959, ENSG00000266969, ENSG00000267001, ENSG00000267059, ENSG00000267110, ENSG00000267121, ENSG00000267140, ENSG00000267168, ENSG00000267261, ENSG00000267278, ENSG00000267314, ENSG00000267395, ENSG00000267446, ENSG00000267475, ENSG00000267477, ENSG00000267530, ENSG00000267737, ENSG00000267740, ENSG00000267858, ENSG00000267905, ENSG00000268061, ENSG00000269139, ENSG00000269590,
ENSG00000269968, ENSG00000270084, ENSG00000270136, ENSG00000270504, ENSG00000270532, ENSG00000270558, ENSG00000270604, ENSG00000271040, ENSG00000271361, ENSG00000271380, ENSG00000271576, ENSG00000271888, ENSG00000271980, ENSG00000271991, ENSG00000272104, ENSG00000272162, ENSG00000272195, ENSG00000272273, ENSG00000272277, ENSG00000272562, ENSG00000272617, ENSG00000272657, ENSG00000272677, ENSG00000272734, ENSG00000272752,
ENSG00000272822, ENSG00000272869, ENSG00000272888, ENSG00000272911, ENSG00000272916, ENSG00000272931, ENSG00000272933, ENSG00000272969, ENSG00000273015, ENSG00000273025, ENSG00000273155, ENSG00000273269, ENSG00000273345, ENSG00000273674, ENSG00000274346, ENSG00000274430, ENSG00000274760, ENSG00000274922, ENSG00000275038, ENSG00000275294, ENSG00000275437, ENSG00000275948, ENSG00000276784, ENSG00000277041, ENSG00000277142,
ENSG00000277599, ENSG00000277602, ENSG00000277782, ENSG00000277830, ENSG00000278050, ENSG00000278144, ENSG00000278952, ENSG00000279040, ENSG00000279063, ENSG00000279067, ENSG00000279136, ENSG00000279140, ENSG00000279273, ENSG00000279306, ENSG00000279491, ENSG00000279528, ENSG00000279590, ENSG00000279602, ENSG00000279605, ENSG00000279641, ENSG00000279691, ENSG00000279742, ENSG00000279753, ENSG00000279799, ENSG00000279865,
ENSG00000279879, ENSG00000279886, ENSG00000280129, ENSG00000280161, ENSG00000280233, ENSG00000280303, ENSG00000280357, ENSG00000280416, ENSG00000280671, ENSG00000280893, ENSG00000280987, ENSG00000281010, ENSG00000282827, ENSG00000282988, ENSG00000282996, ENSG00000283064, ENSG00000283234, ENSG00000283299, ENSG00000283321, ENSG00000283352, ENSG00000283563, ENTPD1-AS1, ENTPD8, ENTREP3, EOGT,
EP300, EP400, EP400P1, EPB41, EPCIP-AS1, EPHX3, EPN1, EPPK1, EPRS1, EPS15, EPS8L2, ERAP1, ERBB3, ERC1, ERCC1, ERCC2, ERCC5, ERCC6L2, ERCC6L2-AS1, ERGIC2, ERI2, ERICH6, ERICH6-AS1, ERLIN2, ERP29,
ERVK3-1, ESRRA, ESYT1, ESYT2, ETFA, ETFDH, ETFRF1, ETNK1, ETNK1-DT, ETNK2, ETV6, EVI5, EVI5L, EWSR1, EXOC2, EXOC3, EXOC8, EXOG, EXOSC10, EXOSC3, EXOSC5, EXOSC6, EXOSC7, EXT2, EZH2,
F8, FAAP100, FABP5P3, FADS1, FADS2, FAF1, FAHD1, FAM114A1, FAM131A, FAM149B1, FAM151B, FAM151B-DT, FAM162A, FAM171A2, FAM174C, FAM180B, FAM187A, FAM199X, FAM20C, FAM219B, FAM21EP, FAM222A, FAM222B, FAM227B, FAM228B,
FAM241A, FAM3A, FAM47E, FAM50A, FAM50B, FAM53B, FANCA, FANCG, FANK1, FARP2, FARS2, FARSB, FASTK, FAT1, FBF1, FBN3, FBRS, FBXL14, FBXL17, FBXL20, FBXL5, FBXL6, FBXO2, FBXO31, FBXO32,
FBXO34, FBXO34-AS1, FBXO36, FBXO4, FBXO44, FBXO47, FBXW4, FBXW5, FBXW8, FBXW9, FCER1G, FCHSD2, FDPSP8, FDX2, FECH, FEM1B, FER, FERRY3, FGD1, FGD5-AS1, FGF22, FGGY, FHL1P1, FIBP, FIZ1,
FJX1, FKBP2, FKBP5, FKBP7, FKBP8, FKBP9, FLAD1, FLNB, FLOT1, FLOT2, FMNL1, FMNL3, FNBP1, FNBP1L, FNBP4, FNDC3A, FNDC7, FNTA, FOSL1, FOSL2, FOXC1, FOXJ3, FOXL1, FOXM1, FOXO3,
FOXP4, FOXP4-AS1, FOXRED2, FPGS, FRG1, FRG1-DT, FRS3, FSCN2, FSIP1, FTH1, FUBP1, FUCA2, FUNDC2, FXN, FZD6, FZR1, G6PC3, GAA, GABARAP, GABARAPL1, GABPB2, GADD45A, GADD45GIP1, GALE, GALNT6,
GALT, GAMT, GANAB, GAREM1, GARS1, GART, GAS5, GATA2, GATAD2A, GATAD2B, GATC, GBA1, GBA2, GBF1, GCFC2, GCHFR, GCLC, GCN1, GDAP1, GDF11, GDF15, GDI1, GDI2, GDPD5, GDPGP1,
GEMIN7, GEMIN8, GET4, GFER, GFI1B, GFM2, GFOD1, GGA1, GGA2, GGA3, GGACT, GGCT, GGNBP2, GIGYF2, GIPC2, GIPC3, GIT1, GLB1, GLB1L, GLCCI1, GLMP, GLRX2, GLT8D1, GLUD1P3, GLUL,
GLYR1, GMCL1, GMFB, GMIP, GMPPA, GMPPB, GNA13, GNAL, GNB1, GNB1-DT, GNB1L, GNB2, GNE, GNG5, GNL1, GNL3, GNPDA1, GNRHR2, GOLGA3, GOLGA5, GOLIM4, GOLM2, GON7, GORAB, GORAB-AS1,
GORASP2, GOSR2, GPAA1, GPAT3, GPATCH4, GPC1, GPC2, GPCPD1, GPI, GPN1, GPR137, GPR157, GPR176, GPR176-DT, GPR199P, GPR3, GPRC5A, GPRC5C, GPRC5D-AS1, GPS1, GPS2, GPSM1, GPX1, GPX4, GRAMD2A,
GRB2, GRHPR, GRK2, GRK4, GRK6, GRSF1, GRWD1, GSDMD, GSE1, GSPT1, GSR, GSTA4, GSTCD, GSTO1, GSTO2, GTF2A2, GTF2H3, GTF2H4, GTF2IP12, GTF2IRD1, GTF3A, GTF3C3, GTF3C4, GTPBP2, GTPBP6,
GTSE1, GTSE1-DT, GUK1, GUSBP1, GXYLT1, H1-10, H1-2, H1-4, H1-9P, H2AC10P, H2AC11, H2AC12, H2AC13, H2AC15, H2AC17, H2AC20, H2AC21, H2AC25, H2AC4, H2AC6, H2AC7, H2AC8, H2AJ, H2AX, H2BC11,
H2BC12, H2BC13, H2BC14, H2BC15, H2BC17, H2BC18, H2BC21, H2BC26, H2BC4, H2BC5, H2BC7, H2BC8, H2BC9, H3-3A, H3-3B, H3C10, H3C12, H3C4, H3C7, H4C1, H4C11, H4C12, H4C16, H4C8, HACD1,
HACD2, HADHA, HADHB, HAGH, HAGHL, HAMP, HAPSTR1, HASPIN, HAUS2, HAUS4, HAX1, HCFC1R1, HCG18, HCG20, HCP5, HDAC10, HDAC11, HDAC7, HDDC3, HDGF, HDHD2, HDHD3, HDHD5, HDHD5-AS1, HECTD2,
HECTD3, HEG1, HELLS, HELQ, HENMT1, HERC1, HERC3, HERPUD2, HERPUD2-AS1, HES6, HEXA, HEXA-AS1, HEXB, HEXD, HEXIM1, HEXIM2-AS2, HGSNAT, HIBADH, HIF1AN, HINT3, HIP1, HIPK3, HIRA, HIRIP3, HIST2H2AA3,
HIVEP1, HIVEP2, HLA-DMA, HM13, HM13-AS1, HMBS, HMCES, HMGB1, HMGN2, HMGN4, HMOX2, HNRNPA2B1, HNRNPAB, HNRNPD, HNRNPDL, HNRNPF, HNRNPH1, HNRNPH3, HNRNPK, HNRNPL, HNRNPU, HNRNPUL1, HNRNPUL2, HNRNPUL2-BSCL2, HOMER1,
HOMER2, HOMER3, HOOK2, HOXA5, HOXC10, HOXC13, HOXC9, HPD, HPF1, HPRT1, HPSE, HS2ST1, HSBP1, HSD17B1-AS1, HSD17B8, HSD3B7, HSPA1B, HSPA4, HSPA6, HSPA8, HSPA9, HSPB9, HSPBP1, HSPD1, HSPE1,
HSPE1-MOB4, HTR5A, HUS1, HYAL2, HYAL3, HYCC2, HYI, HYI-AS1, HYOU1-AS1, HYPK, IAH1, IBA57, IBA57-DT, ICA1L, ICAM4, ICAM4-AS1, ICAM5, ICE1, ICMT, ICMT-DT, ID1, IDI1, IER2, IER3, IFFO1
